guanosine-5'-triphosphate,3'-diphosphate diphosphatase activity
Escherichia coli K-12, Gene Ontology annotations

Catalysis of the reaction: guanosine 5'-triphosphate,3'-diphosphate + H2O = guanosine 5'-diphosphate,3'-diphosphate + phosphate.

Identifier: GO:0008894
Synonyms: guanosine-5'-triphosphate,3'-diphosphate pyrophosphatase activity
Parent terms: is a pyrophosphatase activity
Aspect: molecular function
Evidence codes: EXP inferred from experiment; IBA biological aspect of ancestor; IDA direct assay; IEA electronic annotation

Genes annotated directly (1):
- gpp (guanosine-5'-triphosphate,3'-diphosphate phosphatase): enables, EXP PMID:6130093; IDA PMID:8394006; IEA; IBA
